Organism: Homo sapiens
Source: miEAA, miRWalk GO mature

microRNAs (25):
- hsa-miR-1-3p
- hsa-miR-100-5p
- hsa-miR-101-3p
- hsa-miR-101-5p
- hsa-miR-10b-5p
- hsa-miR-148b-3p
- hsa-miR-149-5p
- hsa-miR-181a-5p
- hsa-miR-18a-3p
- hsa-miR-18a-5p
- hsa-miR-19b-3p
- hsa-miR-26a-5p
- hsa-miR-26b-5p
- hsa-miR-30a-5p
- hsa-miR-3144-3p
- hsa-miR-324-3p
- hsa-miR-328-3p
- hsa-miR-331-3p
- hsa-miR-335-5p
- hsa-miR-346
- hsa-miR-374a-5p
- hsa-miR-421
- hsa-miR-744-5p
- hsa-miR-92a-3p
- hsa-miR-98-5p

microRNA set: GO0036092 phosphatidylinositol 3 phosphate biosynthetic process
